Organism: Homo sapiens
Source: miEAA, miRTarBase mature

microRNAs (6):
- hsa-miR-34a-5p
- hsa-miR-615-3p
- hsa-miR-342-3p
- hsa-let-7a-5p
- hsa-miR-218-5p
- hsa-let-7b-5p

microRNA set: BIRC6
